# Epithelial cell, Sputum

Organism: Homo sapiens
Source: CellMarker 2.0
Tissue: Sputum
Condition: normal

Marker genes (5):
- KRT78 (keratin 78): experiment (PMID 32603604)
- KRT19 (keratin 19): experiment (PMID 32603604)
- SCEL (sciellin): experiment (PMID 32603604)
- KRT80 (keratin 80): experiment (PMID 32603604)
- SPRR3 (small proline rich protein 3): experiment (PMID 32603604)

Cell Ontology: CL:0000066
Papers: Single-Cell Transcriptional Archetypes of Airway Inflammation in Cystic Fibrosis. American journal of respiratory and critical care medicine 2020 (PMID 32603604)
